Organism: Mus musculus
Source: Gene Ontology annotations
Aspect: biological process
Evidence codes: IDA direct assay; IMP mutant phenotype; ISO sequence orthology; ISS sequence or structural similarity

Genes annotated directly (7):
- Ggnbp2 (gametogenetin binding protein 2): acts upstream of or within, IMP (has input PR:000049778; has output PR:000037009) PMID:26764350
- Socs1 (suppressor of cytokine signaling 1): acts upstream of or within, IDA PMID:9202127
- Pibf1 (progesterone immunomodulatory binding factor 1): involved in, ISO
- Ptpn2 (protein tyrosine phosphatase, non-receptor type 2): involved in, ISS; ISO
- Ift54 (intraflagellar transport 54): acts upstream of or within, ISO
- Cav1 (caveolin 1, caveolae protein): acts upstream of or within, IDA PMID:12388746; IMP (negatively regulates tyrosine phosphorylation of STAT protein) PMID:12388746
- Parp14 (poly (ADP-ribose) polymerase family, member 14): involved in, ISO

GO term: negative regulation of tyrosine phosphorylation of STAT protein
Any process that stops, prevents, or reduces the frequency, rate or extent of the introduction of a phosphate group to a tyrosine residue of a STAT (Signal Transducer and Activator of Transcription) protein.
Identifier: GO:0042532
Synonyms: down regulation of tyrosine phosphorylation of STAT protein; down-regulation of tyrosine phosphorylation of STAT protein; downregulation of tyrosine phosphorylation of STAT protein
Parent terms: is a regulation of tyrosine phosphorylation of STAT protein; is a negative regulation of receptor signaling pathway via JAK-STAT; is a negative regulation of peptidyl-tyrosine phosphorylation
Regulates: negatively regulates tyrosine phosphorylation of STAT protein
